# negative regulation of sexual sporulation resulting in formation of a cellular spore

Organism: Saccharomyces cerevisiae S288C
Source: Gene Ontology annotations
Aspect: biological process
Evidence codes: IMP mutant phenotype

Any process that stops, prevents, or reduces the frequency, rate or extent of the formation of cellular spores derived from the products of meiosis.

Genes annotated directly (1):
- PDR16 (phosphatidylinositol transporter): involved in, IMP PMID:24403601

Further genes annotated to more specific terms (2):
- MDS3 (Mds3p)
- SUB1 (chromatin-binding transcription coactivator SUB1)

Identifier: GO:0043942
Parent terms: is a negative regulation of sporulation resulting in formation of a cellular spore; is a regulation of sexual sporulation resulting in formation of a cellular spore; is a negative regulation of meiotic cell cycle
Regulates: negatively regulates sexual sporulation resulting in formation of a cellular spore
Child terms with annotated genes: negative regulation of ascospore formation (2)
